GO term: endoplasmic reticulum-plasma membrane adaptor activity
Species: Bos taurus
Database: Gene Ontology annotations
Description: The binding activity of a molecule that brings together a plasma membrane with an endoplasmic reticulum membrane, via membrane lipid binding, to establish membrane contact sites and mediate exchange and communication.
Identifier: GO:0160214
Parent terms: is a membrane-membrane adaptor activity
Aspect: molecular function
Evidence codes: IEA electronic annotation

Genes annotated directly (1):
- GRAMD2A (GRAM domain containing 2A): enables, IEA
